Organism: Mus musculus
Source: miEAA, miRTarBase mature

microRNAs (3):
mmu-miR-141-3p, mmu-miR-1941-3p, mmu-miR-200a-3p

microRNA set: Abhd18
